Relations of Homo sapiens SCRG1 in MSigDB transcription factor motif sets, through Pathway Commons

SCRG1 has its expression controlled by FOXJ1; LEF1; SMAD3; STAT5A; STAT5B.